nuclear membrane disassembly (GO:0051081)
Rattus norvegicus, miEAA, GO Annotations indirect mature

microRNAs (1):
rno-miR-139-5p
